Gene set: hsa-miR-4701-5p
Species: Homo sapiens
Database: Harmonizome dataset TargetScan Predicted Conserved microRNA Targets
Link: http://www.targetscan.org/cgi-bin/targetscan/vert_70/targetscan.cgi?mirg=hsa-miR-4701-5p
Set type: microRNA
Association: target gene-microRNA associations predicted using conserved miRNA seed sequences
Measurement: association by computational motif search

Genes (284):
UBE2D3, PLIN1, SEMA6D, GPR137C, QPRT, SRSF6, PLEKHA1, DOCK7, LPL, CYB561, MTMR4, PTPRO, MGAT1, POGZ, ING3, N4BP2, PGK1, ZFYVE1, RHBDF1, SOX5, RAP1B, GUCA1B, UBXN1, CXCR4, POLH,
TUSC1, YWHAZ, ATRNL1, PANK1, CCDC92, ZFHX3, CHST14, HEXIM1, CCND3, WWC2, ABCD2, IQSEC2, SYT2, JPH2, RIMS1, TIMP2, CLSTN2, LSAMP, MYPN, DYRK2, TCF19, DGKG, DMXL2, CCDC69, FBXW7,
STMN4, STAM, MGA, MYCBP2, GPR84, TFAP2B, MICAL3, HNRNPUL2, LIN28A, AQP2, ELMO2, AADACL3, ZFR, ZCCHC3, PAK5, MCL1, FAM13A, MRPS18B, JAK1, DCAF7, DUSP7, ZDHHC7, DHX33, ZNF304, PDE3B,
TGFBR3, SLITRK2, SHANK2, MAP2, SLC17A7, TMEM135, SPTLC2, HMGB3, ARHGAP20, RGS6, C1GALT1, ZRANB1, CSNK2A1, LAMC2, ING5, DTX3L, ATP2B1, SGSM2, ADGRD1, PAG1, ESYT2, AKT1S1, SLC35E4, WIZ, ANKIB1,
LRP8, WTAP, ABHD14B, PKN2, RAPGEF5, LRP5L, TBC1D22B, ZDHHC14, IL10, P4HB, SCN1B, GPR153, MEAF6, CYYR1, EIF5A2, IGF1R, MARCKSL1, NSF, FAM168B, GDPD5, BLTP3A, CYSTM1, SH3BP5L, PLP2, U2AF2,
GRN, CDC42BPA, MFAP3, DENR, LRP6, CNOT1, BCKDHB, SEMA4B, DNAJC14, RAB3B, RIMKLA, EIF4EBP2, ORAI3, CNR1, SETD1A, JAM3, KCNH8, CEP350, SELENOH, C22orf23, SDC3, HMGCR, TSHZ2, ARF3, NR3C1,
PIK3R3, MGAT3, HOXC11, MNMIP1, CNBP, BAGE2, BAGE3, BAGE4, BAGE5, PCNX3, NAA50, PPIP5K1, PCDHGB3, PCDHGA5, PCDHGB2, PCDHGC4, TNRC6A, PCDHGB6, PCDHGB1, PCDHGA9, PCDHGA10, PCDHGB7, PCDHGB4, PCDHGB5, PCDHGA8,
PCDHGA7, PCDHGC5, PCDHGA6, PCDHGA4, PCDHGA12, PCDHGA2, PCDHGA11, PCDHGC3, PCDHGA1, PCDHGA3, DIP2B, CUX1, AQP1, ZFTA, GPR65, SLC2A4, CEMIP, TNRC6C, PPFIBP2, ACOT7, NAA25, SLC31A1, HTRA1, MIMS2, SIDT2,
PHF24, NUDT8, PLCB3, STK24, UACA, RAB3IL1, SNX27, NFAT5, TBX6, KLHL31, OSR1, FOXP4, CYTH3, ZKSCAN1, SPHK2, TNS4, PPP6R3, TSPAN3, FOXN3, GNAZ, RNF157, KCTD13, SUV39H2, AKNA, KLF12,
RANBP10, PGRMC2, ARFIP2, SSR3, ABCF2, RIMKLB, FAXC, TFRC, IGF1, SOX4, ATP1B2, PPARGC1B, MKLN1, BACH1, C2orf69, TANC2, MAP4K4, TMEM120B, CBFA2T2, GPR107, PITPNM2, PSD3, PPP2R5C, BEND4, TMEM178B,
SLC12A6, FBXO41, DDX3X, ESRRA, TMOD1, ST3GAL1, MMP24, GNAT1, ZNF747, ATXN3, TET3, CREB1, FOXP2, GLIPR2, AK4, RAB11FIP5, KLF13, PPARA, CPLX2, WASF2, TP53INP1, RPS6KA3, RORA, TAOK1, LRATD1,
ST8SIA3, NDST1, SLC39A9, APBB2, SLC25A35, HAP1, KPNA6, SHISA6, KMT2A
